Gene list: diacylglycerol metabolic process (GO:0046339)
Species: Drosophila melanogaster
Database: FlyEnrichr library GO Biological Process GeneRIF Predicted zscore
Set type: genes predicted for the term from their co-expression with genes already linked to it

Genes (121):
- 2mit (2mit)
- 5-HT2B (5-hydroxytryptamine (serotonin) receptor 2B)
- Ace (Acetylcholine esterase)
- Actbeta (Activin-beta)
- Alk (Anaplastic lymphoma kinase)
- anchor (anchor)
- Ank2 (Ankyrin 2)
- Aplip1 (APPL-interacting protein 1)
- app (approximated)
- Appl (beta amyloid protein precursor-like)
- Arr2 (Arrestin 2)
- Atg1 (Autophagy-related 1)
- bchs (blue cheese)
- bdl (borderless)
- brp (bruchpilot)
- bun (bunched)
- Cadps (Calcium-dependent secretion activator)
- CaMKII (Calcium/calmodulin-dependent protein kinase II)
- CarT (Carcinine transporter)
- CASK (CASK)
- Cds (CDP-diacylglycerol synthase)
- chn (charlatan)
- chp (chaoptin)
- comt (comatose)
- Cow (Carrier of Wingless)
- cpo (couch potato)
- cpx (complexin)
- csw (corkscrew)
- Culd (CUB and LDLa domain)
- Dab (Disabled)
- Dap160 (Dynamin associated protein 160)
- dlg1 (discs large 1)
- dsb (debris buster)
- ewg (erect wing)
- eys (eyes shut)
- Fbxl4 (F box and leucine-rich-repeat gene 4)
- fred (friend of echinoid)
- futsch (futsch)
- fwe (flower)
- Galphao (G protein alpha subunit o)
- Galphaq (G protein alpha subunit q)
- Gfrl (Glial cell line-derived neurotrophic family receptor-like)
- Ggamma1 (G protein gamma subunit 1)
- Hcs (Holocarboxylase synthetase)
- Hs3st-A (Heparan sulfate 3-O sulfotransferase-A)
- inaD (inactivation no afterpotential D)
- inaE (inactivation no afterpotential E)
- Kap3 (Kinesin associated protein 3)
- lap (like-AP180)
- Lar (Leukocyte-antigen-related-like)
- Lgr1 (Leucine-rich repeat-containing G protein-coupled receptor 1)
- List (Lithium-inducible SLC6 transporter)
- Lpin (Lipin)
- lqf (liquid facets)
- Lrrk (Leucine-rich repeat kinase)
- Mctp (Multiple C2 domain and transmembrane region protein)
- mGluR (metabotropic Glutamate Receptor)
- Mhcl (Myosin heavy chain-like)
- Mob2 (Mob2)
- Nep3 (Neprilysin 3)
- Nep4 (Neprilysin 4)
- Nf1 (Neurofibromin 1)
- ninaB (neither inactivation nor afterpotential B)
- ninaC (neither inactivation nor afterpotential C)
- ninaE (neither inactivation nor afterpotential E)
- Nlg2 (Neuroligin 2)
- norpA (no receptor potential A)
- Nrx-1 (Neurexin 1)
- nSyb (neuronal Synaptobrevin)
- nwk (nervous wreck)
- Oamb (Octopamine receptor in mushroom bodies)
- Octalpha2R (alpha2-adrenergic-like octopamine receptor)
- pan (pangolin)
- par-1 (par-1)
- Pcf11 (Pcf11 cleavage and polyadenylation factor subunit)
- Pde6 (Phosphodiesterase 6)
- Pdh (Photoreceptor dehydrogenase)
- per (period)
- Pka-C1 (Protein kinase, cAMP-dependent, catalytic subunit 1)
- Pkn (Protein kinase N)
- Plc21C (Phospholipase C at 21C)
- Pph13 (PvuII-PstI homology 13)
- Pur-alpha (Purine-rich binding protein-alpha)
- Rab3 (Rab3)
- Rbp (RIM-binding protein)
- rdgB (retinal degeneration B)
- repo (reversed polarity)
- rg (rugose)
- Rh5 (Rhodopsin 5)
- Rh7 (Rhodopsin 7)
- RhoGAPp190 (Rho GTPase activating protein p190)
- rut (rutabaga)
- Schip1 (Schwannomin interacting protein 1)
- sdt (stardust)
- Shal (Shaker cognate l)
- shi (shibire)
- Sidpn (similar to Deadpan)
- Sik2 (Salt-inducible kinase 2)
- slgA (sluggish A)
- Snap25 (Synaptosomal-associated protein 25kDa)
- stmA (stambha A)
- stops (slow termination of phototransduction)
- Syn (Synapsin)
- Synd (Syndapin)
- Synj (Synaptojanin)
- Syt1 (Synaptotagmin 1)
- Syt4 (Synaptotagmin 4)
- t (tan)
- tau (tau)
- Ten-a (Tenascin accessory)
- ths (thisbe)
- tow (target of wingless)
- trp (transient receptor potential)
- trpl (transient receptor potential-like)
- Tusp (tusp)
- unc-104 (uncoordinated-104)
- unc-13 (unc-13)
- Wdr62 (WD repeat domain 62)
- wit (wishful thinking)
- wnd (wallenda)
- wrd (well-rounded)
